Organism: Caenorhabditis elegans
Source: WormBase phenotype annotations

Genes whose perturbation gives this phenotype (2):
- spe-4 (Presenilin spe-4): (allele) WBPaper00001612
- spe-44 (Transcription regulator spe-44): (allele) WBPaper00041071

Phenotype: fibrous body-membranous organelle (FB-MO) assembly variant
Animals exhibit variations in the assembly of the fibrous body-membranous organelle (FB-MO), a nematode sperm-specific organelle involved in cytoplasmic partitioning during spermatogenesis, compared to control animals.
Identifier: WBPhenotype:0002386
Parent terms: is a organelle organization biogenesis variant
